# ARIPIPRAZOLE LAUROXIL

Organism: Homo sapiens
Source: DGIdb

Targets (16):
- HTR2A (5-hydroxytryptamine receptor 2A): agonist, inhibitor; ChEMBL, GuideToPharmacology, TEND, TdgClinicalTrial
- DAOA (D-amino acid oxidase activator): PharmGKB
- ANKK1 (ankyrin repeat and kinase domain containing 1): PharmGKB
- SH2B1 (SH2B adaptor protein 1): PharmGKB
- CYP3A43 (cytochrome P450 family 3 subfamily A member 43): PharmGKB
- HRH1 (histamine receptor H1): inhibitor; GuideToPharmacology
- HTR2C (5-hydroxytryptamine receptor 2C): agonist; GuideToPharmacology
- CYP2D6 (cytochrome P450 family 2 subfamily D member 6 (gene/pseudogene)): FDA, PharmGKB
- RABEP1 (rabaptin, RAB GTPase binding effector protein 1): PharmGKB
- TAAR6 (trace amine associated receptor 6): PharmGKB
- FAAH (fatty acid amide hydrolase): PharmGKB
- MC4R (melanocortin 4 receptor): PharmGKB
- HTR1B (5-hydroxytryptamine receptor 1B): agonist; GuideToPharmacology
- HTR1D (5-hydroxytryptamine receptor 1D): agonist; GuideToPharmacology
- DRD2 (dopamine receptor D2): agonist; ChEMBL, GuideToPharmacology, TEND, TTD, TdgClinicalTrial
- HTR1A (5-hydroxytryptamine receptor 1A): agonist; ChEMBL, GuideToPharmacology, TEND, TdgClinicalTrial
